# positive regulation of myeloid leukocyte differentiation

Organism: Homo sapiens
Source: Harmonizome dataset GO Biological Process Annotations 2023
Set type: biological process
Association: gene-biological process associations from curated gene annotations
Measurement: association by literature curation

Any process that activates or increases the frequency, rate, or extent of myeloid leukocyte differentiation. (Gene Ontology, GO_0002763)

Genes (41):
ACIN1, CASP8, CCR1, CD4, CD74, CSF1, CTNNBIP1, DCSTAMP, EEIG1, EVI2B, FADD, FES, HAX1, HCLS1, HLA-DRB1, HSF1, ID2, IFNG, IL12B, IL17A, IL23A, IL23R, IL34, LEF1, LIF,
NEDD9, OCSTAMP, PF4, POU4F1, POU4F2, PPP3CA, PRKCA, RIPK1, RUNX1, TESC, TMEM64, TNF, TNFRSF11A, TNFSF11, TRAF6, ZFP36L1

Link: http://amigo.geneontology.org/amigo/term/GO_0002763
